cytoplasm protein quality control
Drosophila melanogaster, Gene Ontology annotations

The chemical reactions and pathways resulting in the breakdown of misfolded proteins in the cytoplasm, which are either targeted to cytoplasmic proteasomes for degradation or protected by chaperones to shield thermosensitive proteins from degradation until conditions allow disaggregation and refolding.

Identifier: GO:0140455
Parent terms: is a protein quality control for misfolded or incompletely synthesized proteins
Aspect: biological process
Evidence codes: IBA biological aspect of ancestor

Genes annotated directly (1):
- poe (purity of essence): involved in, IBA
